Organism: Gallus gallus
Source: Gene Ontology annotations
Aspect: molecular function
Evidence codes: IBA biological aspect of ancestor; IEA electronic annotation

Genes annotated directly (1):
- XYLB (xylulokinase): enables, IEA; IBA

GO term: D-xylulokinase activity
Catalysis of the reaction: D-xylulose + ATP = D-xylulose 5-phosphate + ADP + H+.
Identifier: GO:0004856
Parent terms: is a phosphotransferase activity, alcohol group as acceptor; is a carbohydrate kinase activity
